# COUMARIN

Organism: Homo sapiens
Source: Harmonizome dataset DGIdb Drug Targets 2026
Set type: drug
Association: protein-drug associations by data aggregation and curation
Measurement: association by data aggregation

Genes (12):
- CYP2A13 (cytochrome P450 family 2 subfamily A member 13)
- CYP2A6 (cytochrome P450 family 2 subfamily A member 6)
- CTSB (cathepsin B)
- F9 (coagulation factor IX)
- BGLAP (bone gamma-carboxyglutamate protein)
- PLG (plasminogen)
- CYP2C9 (cytochrome P450 family 2 subfamily C member 9)
- CYP2C19 (cytochrome P450 family 2 subfamily C member 19)
- CYP1A2 (cytochrome P450 family 1 subfamily A member 2)
- CYP2D6 (cytochrome P450 family 2 subfamily D member 6 (gene/pseudogene))
- CYP3A4 (cytochrome P450 family 3 subfamily A member 4)
- NFE2L2 (NFE2 like bZIP transcription factor 2)

Link: https://dgidb.org/results?searchType=drug&searchTerms=COUMARIN
